# Arthritis, Gouty

Organism: Homo sapiens
Source: Enrichr library DisGeNET
Set type: genes associated with a disease
Resource: https://www.disgenet.org

Genes (25):
SLC2A9 SEC61A1 IL6 ADAMTS4 UMOD ADAMTS3 G6PC1 IL18 CRP TLR4 POMC MUC1 HPRT1 SLC37A4 CXCL8 PFKM HNF1B UOX NLRP3 PRPS1 MMP9 TREM1 MIR155 APOA1 IL1B
